Disease: syndromic X-linked intellectual disability type 10
Species: Caenorhabditis elegans
Database: Alliance of Genome Resources disease annotations
Description: A syndromic X-linked intellectual disability characterized by mild intellectual deficit associated with choreoathetosis and abnormal behaviour that has material basis in mutation in the HSD17B10 gene on chromosome Xp11.22.
Identifier: DOID:0060810
Synonyms: 17beta-hydroxysteroid dehydrogenase type 10 deficiency; 17-Beta-Hydroxysteroid Dehydrogenase X Deficiency; 2-Methyl-3-Hydroxybutyric Aciduria; 2-Methyl-3-Hydroxybutyryl-CoA Dehydrogenase Deficiency; 3-Hydroxy-2-Methylbutyryl-CoA Dehydrogenase Deficiency; 3-Hydroxyacyl-CoA Dehydrogenase II Deficiency
Parent terms: is a syndromic X-linked intellectual disability; is a lipid metabolism disorder; is a Dyskinesias
Evidence codes: IEA electronic annotation

Associated genes (1):
- ard-1 (3-hydroxyacyl-CoA dehydrogenase;3-hydroxyacyl-CoA dehydrogenase type-2): implicated via orthology, IEA based on HSD17B10 (Hsa), scu (Dme)
